Organism: Homo sapiens
Source: PanglaoDB
Organ: Connective tissue
Germ layer: Mesoderm

Canonical markers (8):
EBF2, FGF10, HOXC8, HOXC9, NRG4, SCARA5, TCF7L1, WT1

Other markers (15):
CCN5 CEBPA EGFR GATA3 GLI1 GSC HOXC4 HOXC6 MMP3 PPARG SMO STAB1 SULT1E1 TWIST2 ZNF521

Cell type: Adipocyte progenitor cells
